Virus MINT Protein-Viral Protein Interactions
Organism: Homo sapiens
Source: Harmonizome
Interactions between viral and human proteins manually curated from literature

HAX1 (O12160; viral protein derived from Human immunodeficiency virus 1 (Virus MINT))
APOL3, LTBP4, PSMA3, PSME3, TES (Q777C4; viral protein derived from Epstein-Barr virus (strain GD1) (Virus MINT))
NECTIN1 (A1Z0Q5; viral protein derived from Human herpesvirus 1 (Virus MINT))
CDK6 (Q01043; viral protein derived from Saimiriine herpesvirus 2 (strain 11) (Virus MINT))
HOMER3 (P0C6Z3; viral protein derived from Epstein-Barr virus (strain GD1) (Virus MINT))
DDB1, E4F1, L3MBTL3, MKRN1 (Q8V1H6; viral protein derived from Hepatitis B virus (Virus MINT))
TRAF6 (Q8V2D1; viral protein derived from Human cytomegalovirus (Virus MINT))
DLG1 (Q9ICL1; viral protein derived from Cottontail rabbit papillomavirus (Virus MINT))
CCNT1, EP300, KAT2B, TP73 (O12161; viral protein derived from Human immunodeficiency virus 1 (Virus MINT))
E4F1, HDAC1 (Q64770; viral protein derived from Fowl adenovirus 1 (strain CELO / Phelps) (Virus MINT))
NFKBIA (Q9J0X9; viral protein derived from Human herpesvirus 1 (Virus MINT))
DLG1 (O57125; viral protein derived from Cottontail rabbit papillomavirus (Virus MINT))
DLG1 (Q9WH13; viral protein derived from Human papillomavirus type 16 (Virus MINT))
LAMA1 (Q8BDF8; viral protein derived from Vaccinia virus (Virus MINT))
RB1, RBL1, RBL2 (A0MPS7; viral protein derived from Human papillomavirus type 16 (Virus MINT))
GRN (Q1HVB5; viral protein derived from Epstein-Barr virus (strain GD1) (Virus MINT))
SPINT2 (Q03499; viral protein derived from Hepatitis E virus (strain Mexico) (Virus MINT))
CSNK2B, PPARG (P26662; viral protein derived from Hepatitis C virus genotype 1b (isolate Japanese) (Virus MINT))
NPM1 (P24938; viral protein derived from Human adenovirus 5 (Virus MINT))
LMNA (P10218; viral protein derived from Human herpesvirus 1 (strain 17) (Virus MINT))
ATF1, CREB1, CREBBP, PRKAR1A, PRKAR2A, PRKAR2B (P03259-2; viral protein derived from Human adenovirus 12 (Virus MINT))
ATR, ATRIP, GZMB, RPA2, TOPBP1 (P03265; viral protein derived from Human adenovirus 5 (Virus MINT))
CCL21, CCL25, CCL26, CCL28, PF4 (P24766; viral protein derived from Vaccinia virus (strain Western Reserve / WR) (Virus MINT))
MCM7 (P26555; viral protein derived from Human papillomavirus type 58 (Virus MINT))
CXADR (P36711; viral protein derived from Human adenovirus 12 (Virus MINT))
AMBP, SPINT2 (P69616; viral protein derived from Hepatitis E virus (strain Burma) (Virus MINT))
KPNA2, KPNB1, PARP1, SP1 (P03087; viral protein derived from Simian virus 40 (Virus MINT))
ATP6V0A1, HLA-A (P06927; viral protein derived from Human papillomavirus type 16 (Virus MINT))
DLG1, MAGI1 (P03127; viral protein derived from Cottontail rabbit papillomavirus (strain Kansas) (Virus MINT))
ACTN1, PKM, SARAF, SERTAD1 (P03228; viral protein derived from Epstein-Barr virus (strain B95-8) (Virus MINT))
